# MANBAL

Organism: Homo sapiens
Source: miEAA, NPInter mature

microRNAs (9):
hsa-miR-142-3p, hsa-miR-1827, hsa-miR-30b-3p, hsa-miR-588, hsa-miR-612, hsa-miR-615-3p, hsa-miR-645, hsa-miR-766-3p, hsa-miR-940
